SKP1 (Homo sapiens): relations recorded in MSigDB transcription factor motif sets

SKP1 has its expression controlled by CDX2; E4F1; IRF1; LEF1; MAFG; MYOD1; NFE2; NFE2L2; POU1F1; POU2F1; SMAD3; TCF3.